# late-onset retinal degeneration

Organism: Homo sapiens
Source: Alliance of Genome Resources disease annotations
Evidence codes: IAGP association of genotype and phenotype; IEA electronic annotation

A retinal degeneration characterized by autosomal dominant inheritance of night blindness and drusen deposits, progressing to severe central and peripheral degeneration, with choroidal neovascularization and chorioretinal atrophy with onset in the fifth to sixth decade of life that has material basis in heterozygous mutation in the C1QTNF5 gene on chromosome 11q23.

Associated genes (2):
- C1QTNF5 (C1q and TNF related 5): implicated via orthology, IEA based on C1qtnf5 (Mmu) | implicated, IAGP
- MFRP (membrane frizzled-related protein): implicated via orthology, IEA based on C1qtnf5 (Mmu)

Identifier: DOID:0060869
Synonyms: C1QTNF5-RELATED CONDITION; late-onset retinal degeneration, autosomal dominant; LORD
Parent terms: is a retinal degeneration
